Organism: Homo sapiens
Source: CellMarker 2.0
Tissue: Blood
Condition: normal

Marker genes (3):
- Granzyme B: experiment (PMID 10861822)
- NCAM1 (neural cell adhesion molecule 1): reported as CD56; experiment (PMID 10861822)
- TIA1 (TIA1 cytotoxic granule associated RNA binding protein): experiment (PMID 10861822)

Cell type: Lymphoid cell, Blood
Cell Ontology: CL:0001065
Papers: Subcutaneous panniculitis by Epstein-Barr virus-infected natural killer (NK) cell proliferation terminating in aggressive subcutaneous NK cell lymphoma. American journal of hematology 2000 (PMID 10861822)
